# MP_ABNORMAL_NEURAL_CREST_CELL_MIGRATION

Organism: Mus musculus
Source: MSigDB 2026.2.Mm, Mammalian Phenotype Ontology

any anomaly in the dispersion of the transient and migratory group of cells that emerge from the dorsal region of the neural tube and migrate to many peripheral locations to form various tissues of the adult

Members (36):
Efnb1, Cfl1, Ret, Arb2a, Efnb2, Tbx1, Igsf3, Phox2b, Hif1a, Hoxa1, Jun, Med12, Adamts20, Pibf1, Aldh1a2, Erbb3, Ripply3, Gata3, Sema3c, Kit, Pax3, Nrg1, Pkn2, Capns1, Sox10,
Chd7, Kdr, Erbb2, Specc1l, Tcof1, Fgfr1, Gbx2, Folr1, Chrd, Sh3pxd2b, Zeb2

Exact source: MP:0002950
